GOBP_RESPONSE_TO_NICOTINE
Mus musculus, MSigDB 2026.2.Mm, GO biological process

response to nicotine

Exact source: GO:0035094

Members (56):
- Abat (4-aminobutyrate aminotransferase)
- Atp1a2 (ATPase, Na+/K+ transporting, alpha 2 polypeptide)
- Avp (arginine vasopressin)
- B2m (beta-2 microglobulin)
- Bad (BCL2-associated agonist of cell death)
- Bcl2 (B cell leukemia/lymphoma 2)
- Casp3 (caspase 3)
- Chrna1 (cholinergic receptor nicotinic alpha 1 subunit)
- Chrna2 (cholinergic receptor nicotinic alpha 2 subunit)
- Chrna3 (cholinergic receptor, nicotinic, alpha polypeptide 3)
- Chrna4 (cholinergic receptor, nicotinic, alpha polypeptide 4)
- Chrna5 (cholinergic receptor, nicotinic, alpha polypeptide 5)
- Chrna6 (cholinergic receptor, nicotinic, alpha polypeptide 6)
- Chrna7 (cholinergic receptor, nicotinic, alpha polypeptide 7)
- Chrnb1 (cholinergic receptor nicotinic beta 1 subunit)
- Chrnb2 (cholinergic receptor nicotinic beta 2 subunit)
- Chrnb3 (cholinergic receptor, nicotinic, beta polypeptide 3)
- Chrnb4 (cholinergic receptor, nicotinic, beta polypeptide 4)
- Cnr1 (cannabinoid receptor 1)
- Creb1 (cAMP responsive element binding protein 1)
- Drd2 (dopamine receptor D2)
- Edn1 (endothelin 1)
- Fosb (Fos B proto-oncogene, AP-1 transcription factor subunit)
- Gabbr1 (gamma-aminobutyric acid type B receptor subunit 1)
- Gnat3 (G protein subunit alpha transducin 3)
- Gpx1 (glutathione peroxidase 1)
- Grm2 (glutamate receptor, metabotropic 2)
- Hmox1 (heme oxygenase 1)
- Htr2c (5-hydroxytryptamine (serotonin) receptor 2C)
- Igf2 (insulin-like growth factor 2)
- Il13 (interleukin 13)
- Kcnj11 (potassium inwardly rectifying channel, subfamily J, member 11)
- Kcnk1 (potassium channel, subfamily K, member 1)
- Lypd1 (Ly6/Plaur domain containing 1)
- Mapk1 (mitogen-activated protein kinase 1)
- Mmp2 (matrix metallopeptidase 2)
- mt-Nd4 (NADH dehydrogenase 4, mitochondrial)
- mt-Nd6 (NADH dehydrogenase 6, mitochondrial)
- Nfkb1 (nuclear factor of kappa light polypeptide gene enhancer in B cells 1, p105)
- Nkx6-1 (NK6 homeobox 1)
- Ntrk1 (neurotrophic tyrosine kinase, receptor, type 1)
- Oprd1 (opioid receptor, delta 1)
- Oprk1 (opioid receptor, kappa 1)
- Oprl1 (opioid receptor-like 1)
- Pdx1 (pancreatic and duodenal homeobox 1)
- Penk (preproenkephalin)
- Pnoc (prepronociceptin)
- Ppara (peroxisome proliferator activated receptor alpha)
- Ppp1r1b (protein phosphatase 1, regulatory inhibitor subunit 1B)
- Ppp1r9b (protein phosphatase 1, regulatory subunit 9B)
- Prss2 (serine protease 2)
- Rela (Rela proto-oncogene, NFKB subunit)
- Slc6a3 (solute carrier family 6 (neurotransmitter transporter, dopamine), member 3)
- Star (steroidogenic acute regulatory protein)
- Tacr1 (tachykinin receptor 1)
- Tnf (tumor necrosis factor)
